# PMC7821425-Table 2.xlsx-Up-regulated proteins-Gene Name

Organism: Homo sapiens
Source: Enrichr library Rummagene signatures
Set type: gene sets mined from supplementary tables of open-access papers
Resource: https://rummagene.com/

Labelled up (143):
ACLY, ACTN1, ACTR3, ALDOA, ANXA2, ANXA2P2, ANXA5, ARF1, ARL6IP5, ATP5F1B, ATP5PF, BRD4, C1QBP, CALU, CAP1, CCT4, CKAP4, COX4I1, CRABP2, CTNNA1, DCTN2, DDOST, DDX10, DDX17, DHX15,
DHX9, EEA1, EEF1A1, EEF1A1P5, EEF1D, EEF2, EEFSEC, EIF3G, EIF4A2, ENO1, ETF1, ETFA, FKBP10, FKBP3, FUS, FXN, GALK1, GAPDH, GCAT, GDI2, GOT2, GRPEL1, H3C13, H3C14, H3C15,
HADHB, HEATR1, HELLS, HMGN5, HNRNPD, HNRNPDL, HNRNPU, HSCB, HSP90AB1, HSP90AB3P, HSPA1B, HSPA5, KTN1, LARP1, LMNB1, LRPPRC, MAD2L1, MCM3, MDH2, MIF, MYBBP1A, NAA15, NAP1L1, NASP, NDUFAB1,
NOP56, NUCLEOLIN, NUP62, PABPC1, PABPC3, PFKP, PHB2, PKM, PPIA, PPIF, PPP1CC, PRP4K, PSME3, PTGES3, RANBP1, RBM26, RBMX, REXO2, RFC2, RPL15, RPL24, RPL28, RPL29, RPL3, RPL31,
RPN1, RPS12, RPS18, RPS27A, RPS4X, RRM1, RRP15, SCP2, SDAD1, SEPTIN6, SF3B2, SF3B5, SIMC1, SMC3, SNRNP200, SNRNP70, SNRPD3, SOAT1, STRAP, SUPT16H, SURF6, SYNCRIP, TALDO1, TBCB, TCP1,
THRAP3, TIMM9, TKT, TMEM109, TOP1, TPM3, TUBA1B, TXLNA, USO1, UTP3, VCL, WARS1, WDR26, XRCC5, XRCC6, YWHAE, YWHAG, YWHAQ

Study: PMC7821425
